Peroxisomal Disorders
Homo sapiens, DisGeNET, all sources

UMLS: C0282528
Class: Disease or Syndrome

Score 0.3 or more (2):
HSD17B4, PIPOX

Score 0.1 to 0.3 (2):
PEX6, PEX1

Score below 0.1, mostly text-mined (21):
ABCD1, TRIM37, ACOX1, PEX5, EPAS1, HADH, LPA, PEX10, PEX12, PHEX, PEX2, PEX3, ABCG2, DNM1L, SIRT1, AMACR, HSD17B7, PAF1, DHRS11, ACBD5, HSD17B13
